Organism: Homo sapiens
Source: Enrichr library Rare Diseases AutoRIF Gene Lists
Set type: genes associated with a disease
Resource: https://amp.pharm.mssm.edu/geneshot/

Genes (102):
- ERCC1 (ERCC excision repair 1, endonuclease non-catalytic subunit)
- MYC (MYC proto-oncogene, bHLH transcription factor)
- EGFR (epidermal growth factor receptor)
- TERT (telomerase reverse transcriptase)
- TP53 (tumor protein p53)
- CDKN2A (cyclin dependent kinase inhibitor 2A)
- EGF (epidermal growth factor)
- BAD (BCL2 associated agonist of cell death)
- HAL (histidine ammonia-lyase)
- REN (renin)
- MSH2 (mutS homolog 2)
- CD44 (CD44 molecule (IN blood group))
- GATA3 (GATA binding protein 3)
- BRCA1 (BRCA1 DNA repair associated)
- POLE (DNA polymerase epsilon, catalytic subunit)
- CDKN1B (cyclin dependent kinase inhibitor 1B)
- CHIA (chitinase acidic)
- GEM (GTP binding protein overexpressed in skeletal muscle)
- ERCC2 (ERCC excision repair 2, TFIIH core complex helicase subunit)
- VEGFA (vascular endothelial growth factor A)
- CCNB1 (cyclin B1)
- WT1 (WT1 transcription factor)
- NAT2 (N-acetyltransferase 2)
- GSTP1 (glutathione S-transferase pi 1)
- MMP2 (matrix metallopeptidase 2)
- HIF1A (hypoxia inducible factor 1 subunit alpha)
- TNF (tumor necrosis factor)
- ERBB3 (erb-b2 receptor tyrosine kinase 3)
- FGFR3 (fibroblast growth factor receptor 3)
- NODAL (nodal growth differentiation factor)
- TSC1 (TSC complex subunit 1)
- PAX8 (paired box 8)
- KRT20 (keratin 20)
- BIRC5 (baculoviral IAP repeat containing 5)
- ARID1A (AT-rich interaction domain 1A)
- TP63 (tumor protein p63)
- CTNNB1 (catenin beta 1)
- HP (haptoglobin)
- PCNA (proliferating cell nuclear antigen)
- MVD (mevalonate diphosphate decarboxylase)
- CRP (C-reactive protein)
- BRAF (B-Raf proto-oncogene, serine/threonine kinase)
- PTGS2 (prostaglandin-endoperoxide synthase 2)
- CASP3 (caspase 3)
- CD34 (CD34 molecule)
- TCF3 (transcription factor 3)
- CD4 (CD4 molecule)
- CDKN1A (cyclin dependent kinase inhibitor 1A)
- STAT3 (signal transducer and activator of transcription 3)
- GAN (gigaxonin)
- GSTT1 (glutathione S-transferase theta 1)
- KIT (KIT proto-oncogene, receptor tyrosine kinase)
- PTS (6-pyruvoyltetrahydropterin synthase)
- CASP8 (caspase 8)
- MLH1 (mutL homolog 1)
- ABO (ABO, alpha 1-3-N-acetylgalactosaminyltransferase and alpha 1-3-galactosyltransferase)
- BCL2 (BCL2 apoptosis regulator)
- CCND1 (cyclin D1)
- FAS (Fas cell surface death receptor)
- RHO (rhodopsin)
- CD274 (CD274 molecule)
- UPK3A (uroplakin 3A)
- CEACAM5 (CEA cell adhesion molecule 5)
- HRAS (HRas proto-oncogene, GTPase)
- TGFB1 (transforming growth factor beta 1)
- BAX (BCL2 associated X, apoptosis regulator)
- MTOR (mechanistic target of rapamycin kinase)
- IL10 (interleukin 10)
- KRT7 (keratin 7)
- PIK3CA (phosphatidylinositol-4,5-bisphosphate 3-kinase catalytic subunit alpha)
- MUC1 (mucin 1, cell surface associated)
- MKI67 (marker of proliferation Ki-67)
- UBC (ubiquitin C)
- NMI (N-myc and STAT interactor)
- BCL2L1 (BCL2 like 1)
- UPK2 (uroplakin 2)
- CDX2 (caudal type homeobox 2)
- IDE (insulin degrading enzyme)
- ICAM1 (intercellular adhesion molecule 1)
- PDCD1 (programmed cell death 1)
- GAL (galanin and GMAP prepropeptide)
- KRAS (KRas proto-oncogene, GTPase)
- KRT5 (keratin 5)
- CD68 (CD68 molecule)
- MARCO (macrophage receptor with collagenous structure)
- CKAP4 (cytoskeleton associated protein 4)
- VEGFC (vascular endothelial growth factor C)
- ANG (angiogenin)
- ERBB2 (erb-b2 receptor tyrosine kinase 2)
- GSTM1 (glutathione S-transferase mu 1)
- MDM2 (MDM2 proto-oncogene)
- EPCAM (epithelial cell adhesion molecule)
- RB1 (RB transcriptional corepressor 1)
- PTEN (phosphatase and tensin homolog)
- CDH1 (cadherin 1)
- BRCA2 (BRCA2 DNA repair associated)
- FGF2 (fibroblast growth factor 2)
- ADM (adrenomedullin)
- XRCC1 (X-ray repair cross complementing 1)
- GPI (glucose-6-phosphate isomerase)
- POR (cytochrome p450 oxidoreductase)
- TLE5 (TLE family member 5, transcriptional modulator)

Set: Transitional cell carcinoma
